# gastrin-induced gastric acid secretion

Organism: Canis lupus familiaris
Source: Gene Ontology annotations
Aspect: biological process
Evidence codes: IEA electronic annotation

The regulated release of gastric acid induced by the interaction of gastrin with its receptor.

Genes annotated directly (1):
- KCNQ1 (potassium voltage-gated channel subfamily Q member 1): involved in, IEA

Identifier: GO:0001698
Parent terms: is a gastric acid secretion
